recognition of apoptotic cell
Homo sapiens, Harmonizome dataset GO Biological Process Annotations

The process in which a cell interprets signals (in the form of specific proteins and lipids) on the surface of a dying cell which it will engulf and remove by phagocytosis. (Gene Ontology, GO_0043654)

Link: http://amigo.geneontology.org/amigo/term/GO:0043654
Set type: biological process
Association: gene-biological process associations from curated gene annotations
Measurement: association by literature curation

Genes (7):
FCN1, FCN2, FCN3, JMJD6, MEGF10, PEAR1, SCARB1
